Interconversion Of Nucleotide Di- And Triphosphates R-HSA-499943
Homo sapiens, Enrichr library Reactome 2022

Set type: genes taking part in a curated pathway
Resource: https://reactome.org/download-data

Genes (28):
- AK1 (adenylate kinase 1)
- AK2 (adenylate kinase 2)
- AK4 (adenylate kinase 4)
- AK5 (adenylate kinase 5)
- AK6 (adenylate kinase 6)
- AK7 (adenylate kinase 7)
- AK8 (adenylate kinase 8)
- AK9 (adenylate kinase 9)
- CMPK1 (cytidine/uridine monophosphate kinase 1)
- CTPS1 (CTP synthase 1)
- CTPS2 (CTP synthase 2)
- DCTD (dCMP deaminase)
- DCTPP1 (dCTP pyrophosphatase 1)
- DTYMK (deoxythymidylate kinase)
- DUT (deoxyuridine triphosphatase)
- GLRX (glutaredoxin)
- GSR (glutathione-disulfide reductase)
- GUK1 (guanylate kinase 1)
- NME2 (NME/NM23 nucleoside diphosphate kinase 2)
- NME3 (NME/NM23 nucleoside diphosphate kinase 3)
- NME4 (NME/NM23 nucleoside diphosphate kinase 4)
- NUDT13 (nudix hydrolase 13)
- RRM1 (ribonucleotide reductase catalytic subunit M1)
- RRM2 (ribonucleotide reductase regulatory subunit M2)
- RRM2B (ribonucleotide reductase regulatory TP53 inducible subunit M2B)
- TXN2 (thioredoxin 2)
- TXNRD1 (thioredoxin reductase 1)
- TYMS (thymidylate synthetase)
